Organism: Homo sapiens
Source: Harmonizome dataset DisGeNET Gene-Phenotype Associations
Set type: phenotype
Association: gene-phenotype associations curated from genetic association studies
Measurement: genetic association by data aggregation from genome-wide association and other genetic association studies

Genes (14):
- AGRN (agrin)
- CHAT (choline O-acetyltransferase)
- COL13A1 (collagen type XIII alpha 1 chain)
- GRHL3 (grainyhead like transcription factor 3)
- MYO9A (myosin IXA)
- SLC18A3 (solute carrier family 18 member A3)
- SLC25A1 (solute carrier family 25 member 1)
- SLC5A7 (solute carrier family 5 member 7)
- SNAP25 (synaptosome associated protein 25)
- SYT2 (synaptotagmin 2)
- TOP3A (DNA topoisomerase III alpha)
- TUBB6 (tubulin beta 6 class V)
- UBB (ubiquitin B)
- VAMP1 (vesicle associated membrane protein 1)

Gene set: Nasal Regurgitation
Link: https://www.disgenet.org/browser/0/1/0/C0232608
